thyroid dyshormonogenesis 1
Danio rerio, Alliance of Genome Resources disease annotations

A familial thyroid dyshormonogenesis that has material basis in homozygous or compound heterozygous mutation in SLC5A5 on chromosome 19p13.11.

Identifier: DOID:0112185
Synonyms: genetic defect in thyroid hormonogenesis 1; Hypothyroidism, Congenital, due to Dyshormonogenesis, 1; iodide accumulation, transport, or trapping defect; iodine accumulation, transport, or trapping defect; SLC5A5-RELATED CONDITION; TDH1
Parent terms: is a autosomal recessive disease; is a familial thyroid dyshormonogenesis
Evidence codes: IEA electronic annotation

Associated genes (1):
- slc5a5 (solute carrier family 5 member 5): implicated via orthology, IEA based on SLC5A5 (Hsa)
